Organism: Candida albicans SC5314
Source: Gene Ontology annotations
Aspect: molecular function
Evidence codes: NAS non-traceable author statement

Genes annotated directly (1):
- IDH2: enables, NAS PMID:15387822

Further genes annotated to more specific terms (3):
IDP2, IDH1, IDP1

GO term: isocitrate dehydrogenase [NAD(P)+] activity
Catalysis of the reaction: isocitrate + NAD(P)+ = 2-oxoglutarate + CO2 + NAD(P)H.
Identifier: GO:0004448
Synonyms: isocitrate dehydrogenase activity; isocitric acid dehydrogenase activity; isocitric dehydrogenase activity; oxalosuccinate carboxylase activity; oxalosuccinate decarboxylase activity; oxalosuccinic decarboxylase activity
Parent terms: is a oxidoreductase activity, acting on the CH-OH group of donors, NAD or NADP as acceptor
Child terms with annotated genes: isocitrate dehydrogenase (NAD+) activity (2); isocitrate dehydrogenase (NADP+) activity (2)
